Organism: Danio rerio
Source: FishEnrichr library GO Biological Process 2018
Set type: genes annotated to a Gene Ontology biological process

Genes (48):
kcnj19b, kcnj1a, atp1a1b, atp1b1b, kcnj6, slc12a7a, kcnj3a, kcnj11, atp1b3b, atp1b3a, atp1b4, LOC103909814, kcnj1b, atp1b2a, kcnj2a, slc12a4, atp1b1a, si:ch211-113j13, kcnj19a, kcnj5, kcnj14, zgc:153039, kcnj12b, kcnj15, slc12a2,
kcnj16a, kcnj10a, slc12a8, atp1b2b, kcnj9, kcnj11l, kcnj21, si:cabz01090193, kcnj12a, slc12a1, atp1a2a, kcnj2b, slc12a3, kcnj3b, slc12a5b, slc12a7b, slc12a10, si:cabz01102082, kcnj13, atp1a3a, slc12a9, kcnj8, atp1a1a

Set: potassium ion import (GO:0010107)
